# NONMMUG037022

Organism: Mus musculus
Source: miEAA, NPInter mature

microRNAs (18):
- mmu-miR-146a-5p
- mmu-miR-146b-5p
- mmu-miR-199a-5p
- mmu-miR-199b-5p
- mmu-miR-295-3p
- mmu-miR-302b-3p
- mmu-miR-302c-3p
- mmu-miR-302d-3p
- mmu-miR-335-5p
- mmu-miR-34b-5p
- mmu-miR-34c-5p
- mmu-miR-425-5p
- mmu-miR-449a-5p
- mmu-miR-449b
- mmu-miR-449c-5p
- mmu-miR-489-3p
- mmu-miR-6240
- mmu-miR-7220-3p
